Organism: Homo sapiens
Source: Gene Ontology annotations
Aspect: biological process
Evidence codes: IDA direct assay; IEA electronic annotation

Genes annotated directly (3):
- PLXNA3 (plexin A3): involved in, IEA
- PLXNA4 (plexin A4): involved in, IEA
- SEMA3A (semaphorin 3A): involved in, IDA PMID:18053124

Further genes annotated to more specific terms (8):
- BMPR2 (bone morphogenetic protein receptor type 2)
- CXCL12 (C-X-C motif chemokine ligand 12)
- DSCAM (DS cell adhesion molecule)
- MEGF8 (multiple EGF like domains 8)
- NRP1 (neuropilin 1)
- SEMA5A (semaphorin 5A)
- SLIT1 (slit guidance ligand 1)
- VEGFA (vascular endothelial growth factor A)

GO term: regulation of axon extension involved in axon guidance
Any process that modulates the frequency, rate or extent of axon extension involved in axon guidance.
Identifier: GO:0048841
Parent terms: is a regulation of axon extension
Regulates: regulates axon extension involved in axon guidance
Child terms with annotated genes: positive regulation of axon extension involved in axon guidance (7); negative regulation of axon extension involved in axon guidance (2)
